Organism: Mus musculus
Source: miEAA, GO Annotations indirect mature

microRNAs (2):
mmu-miR-24-3p mmu-miR-122-5p

microRNA set: heme metabolic process (GO:0042168)
